Organism: Homo sapiens
Source: GTRD 20.06 (part 1 of 13)
Method: at least one ChIP-seq meta-cluster of the factor in the promoter, -1000 to +100 bp from the transcription start site

Bound genes (35415):
7SK A1BG A1BG-AS1 A2M A2M-AS1 A2ML1 A2MP1 A3GALT2 A4GALT A4GNT AA06 AAAS AACS AACSP1 AADACL3 AADACP1 AADAT AAGAB AAK1 AAMDC AAMP AANAT AAR2 AARD AARS1
AARS2 AARSD1 AARSD1P1 AASDH AASDHPPT AASS AATBC AATF ABALON ABAT ABCA1 ABCA10 ABCA11P ABCA12 ABCA13 ABCA15P ABCA17P ABCA2 ABCA3 ABCA4 ABCA5 ABCA6 ABCA7 ABCA8 ABCA9
ABCA9-AS1 ABCB1 ABCB10 ABCB11 ABCB4 ABCB5 ABCB6 ABCB7 ABCB8 ABCB9 ABCC1 ABCC10 ABCC11 ABCC12 ABCC13 ABCC2 ABCC3 ABCC4 ABCC5 ABCC5-AS1 ABCC8 ABCC9 ABCD1 ABCD1P2 ABCD2
ABCD3 ABCD4 ABCE1 ABCE1P1 ABCF1 ABCF2 ABCF2P1 ABCF3 ABCG1 ABCG2 ABCG4 ABCG5 ABCG8 ABHD1 ABHD10 ABHD11 ABHD12 ABHD12B ABHD13 ABHD14A ABHD14A-ACY1 ABHD14B ABHD15 ABHD16A ABHD17A
ABHD17B ABHD17C ABHD18 ABHD2 ABHD3 ABHD4 ABHD5 ABHD6 ABHD8 ABI1 ABI2 ABI3 ABI3BP ABITRAM ABL1 ABL2 ABLIM1 ABLIM2 ABLIM3 ABO ABR ABRA ABRACL ABRAXAS1 ABRAXAS1P1
ABRAXAS2 ABT1 ABTB1 ABTB2 ABTB3 AC000035.1 AC000041.2 AC000067.1 AC000403.1 AC001226.1 AC002044.1 AC002059.1 AC002064.2 AC002091.1 AC002094.4 AC002101.1 AC002128.1 AC002128.2 AC002310.2 AC002310.4 AC002347.1 AC002368.1 AC002384.1 AC002398.1 AC002401.3
AC002401.4 AC002456.1 AC002465.1 AC002470.1 AC002472.1 AC002480.1 AC002480.4 AC002511.1 AC002550.1 AC002550.2 AC003009.1 AC003043.1 AC003070.1 AC003087.1 AC003092.1 AC003101.2 AC003102.1 AC003666.1 AC003681.1 AC003682.1 AC003688.2 AC003965.2 AC003982.1 AC003986.1 AC003986.2
AC003986.3 AC003988.1 AC003991.1 AC004052.1 AC004053.1 AC004063.1 AC004067.1 AC004080.4 AC004148.1 AC004156.1 AC004160.1 AC004160.2 AC004223.2 AC004223.4 AC004231.3 AC004233.1 AC004233.2 AC004233.3 AC004241.4 AC004257.1 AC004263.1 AC004461.2 AC004466.1 AC004466.2 AC004466.3
AC004471.1 AC004477.2 AC004477.3 AC004494.1 AC004522.3 AC004528.1 AC004528.2 AC004543.1 AC004551.1 AC004584.1 AC004584.3 AC004637.1 AC004702.1 AC004706.1 AC004754.1 AC004771.2 AC004771.3 AC004771.4 AC004801.3 AC004801.6 AC004803.1 AC004817.2 AC004817.3 AC004825.2 AC004830.2
AC004832.4 AC004837.3 AC004839.2 AC004852.2 AC004854.2 AC004869.2 AC004870.2 AC004870.4 AC004877.1 AC004882.2 AC004895.1 AC004908.2 AC004917.1 AC004918.4 AC004943.1 AC004948.1 AC004973.1 AC005005.3 AC005013.1 AC005021.1 AC005070.3 AC005072.1 AC005096.1 AC005100.1 AC005144.1
AC005154.3 AC005154.4 AC005162.2 AC005180.1 AC005224.1 AC005225.2 AC005229.4 AC005244.2 AC005253.1 AC005256.1 AC005261.3 AC005262.2 AC005277.1 AC005280.1 AC005288.1 AC005291.2 AC005304.2 AC005306.1 AC005307.1 AC005323.2 AC005324.5 AC005329.2 AC005329.3 AC005332.1 AC005332.2
AC005332.4 AC005339.1 AC005342.1 AC005342.2 AC005344.1 AC005355.1 AC005379.1 AC005381.1 AC005383.1 AC005387.2 AC005391.1 AC005392.3 AC005394.1 AC005479.2 AC005486.1 AC005519.1 AC005520.3 AC005520.5 AC005523.1 AC005523.2 AC005537.1 AC005540.1 AC005544.1 AC005546.1 AC005586.2
AC005597.1 AC005606.1 AC005606.2 AC005609.2 AC005609.4 AC005609.5 AC005614.1 AC005618.1 AC005618.2 AC005618.3 AC005625.1 AC005632.3 AC005695.2 AC005696.1 AC005703.1 AC005703.2 AC005725.1 AC005726.1 AC005726.2 AC005730.3 AC005736.2 AC005740.4 AC005746.1 AC005746.2 AC005746.3
AC005757.1 AC005759.1 AC005776.2 AC005779.2 AC005785.1 AC005786.2 AC005789.1 AC005823.1 AC005823.2 AC005828.3 AC005828.4 AC005828.5 AC005837.4 AC005841.1 AC005845.1 AC005856.1 AC005901.1 AC005912.2 AC005920.1 AC005920.3 AC005920.4 AC005921.2 AC005944.1 AC005954.2 AC005972.1
AC005972.3 AC005999.1 AC006026.3 AC006027.1 AC006041.1 AC006055.1 AC006058.3 AC006063.1 AC006064.1 AC006065.3 AC006065.4 AC006076.1 AC006111.1 AC006111.2 AC006111.3 AC006115.1 AC006116.10 AC006116.5 AC006116.6 AC006116.7 AC006116.9 AC006141.1 AC006148.1 AC006150.1 AC006157.1
AC006159.1 AC006159.2 AC006205.1 AC006213.2 AC006238.1 AC006249.1 AC006262.3 AC006288.1 AC006296.1 AC006299.1 AC006305.1 AC006357.1 AC006369.2 AC006372.2 AC006435.1 AC006435.3 AC006441.3 AC006449.2 AC006449.6 AC006450.1 AC006450.2 AC006460.1 AC006483.2 AC006487.2 AC006504.7
AC006511.4 AC006538.1 AC006547.2 AC006547.3 AC006566.1 AC006581.1 AC006581.2 AC006946.2 AC006947.1 AC006960.2 AC006960.3 AC006967.3 AC006974.1 AC006974.2 AC007001.1 AC007014.1 AC007014.2 AC007029.1 AC007036.1 AC007036.2 AC007100.1 AC007114.2 AC007126.1 AC007193.1 AC007193.2
AC007216.2 AC007220.1 AC007223.1 AC007250.1 AC007272.1 AC007283.1 AC007285.2 AC007292.2 AC007326.2 AC007327.2 AC007342.1 AC007349.2 AC007370.2 AC007375.3 AC007378.1 AC007389.5 AC007405.2 AC007405.3 AC007448.3 AC007491.1 AC007493.2 AC007495.1 AC007513.1 AC007527.1 AC007540.1
AC007552.2 AC007556.1 AC007563.2 AC007601.2 AC007610.2 AC007620.2 AC007637.1 AC007638.1 AC007639.1 AC007656.2 AC007663.3 AC007663.4 AC007679.1 AC007686.3 AC007728.3 AC007731.3 AC007749.1 AC007786.2 AC007786.3 AC007787.1 AC007834.1 AC007848.2 AC007849.1 AC007878.1 AC007879.3
AC007879.4 AC007881.2 AC007881.3 AC007922.1 AC007922.2 AC007922.3 AC007923.4 AC007938.3 AC007950.2 AC007952.4 AC007952.6 AC007953.1 AC007991.2 AC007991.3 AC007993.2 AC007996.1 AC007998.4 AC008026.3 AC008035.1 AC008050.1 AC008060.2 AC008060.4 AC008063.2 AC008067.1 AC008080.2
AC008080.3 AC008083.3 AC008115.1 AC008115.3 AC008125.1 AC008147.1 AC008147.2 AC008154.1 AC008154.2 AC008164.1 AC008269.2 AC008277.1 AC008280.3 AC008395.1 AC008403.3 AC008406.1 AC008406.2 AC008406.3 AC008429.3 AC008434.1 AC008438.2 AC008440.3 AC008443.3 AC008443.4 AC008494.3
AC008507.2 AC008522.1 AC008525.2 AC008537.4 AC008543.5 AC008555.1 AC008567.2 AC008569.1 AC008569.2 AC008572.1 AC008574.1 AC008581.1 AC008608.2 AC008622.2 AC008632.1 AC008635.1 AC008641.1 AC008652.1 AC008655.1 AC008655.2 AC008659.1 AC008667.1 AC008667.3 AC008667.4 AC008676.1
AC008686.1 AC008687.2 AC008687.3 AC008700.1 AC008705.2 AC008734.2 AC008735.1 AC008735.2 AC008735.4 AC008736.2 AC008737.3 AC008738.1 AC008738.2 AC008738.3 AC008738.5 AC008742.1 AC008750.4 AC008750.5 AC008753.2 AC008758.2 AC008759.3 AC008760.2 AC008761.1 AC008763.1 AC008764.2
AC008764.5 AC008764.6 AC008764.7 AC008799.2 AC008805.2 AC008808.1 AC008808.2 AC008825.1 AC008840.1 AC008869.1 AC008870.1 AC008875.1 AC008878.3 AC008883.2 AC008895.1 AC008897.2 AC008906.1 AC008906.2 AC008937.1 AC008940.1 AC008957.3 AC008966.2 AC008982.2 AC008991.1 AC008992.1
AC008993.3 AC009041.1 AC009041.3 AC009053.2 AC009054.1 AC009061.1 AC009065.1 AC009065.5 AC009065.6 AC009065.7 AC009086.2 AC009088.3 AC009093.2 AC009093.4 AC009093.6 AC009097.2 AC009097.3 AC009097.4 AC009102.1 AC009102.2 AC009107.1 AC009118.1 AC009118.2 AC009120.2 AC009120.4
AC009120.5 AC009126.1 AC009127.1 AC009133.2 AC009133.3 AC009133.4 AC009137.1 AC009139.1 AC009148.1 AC009152.1 AC009154.2 AC009159.2 AC009163.4 AC009163.7 AC009227.2 AC009229.1 AC009229.2 AC009269.5 AC009271.1 AC009283.1 AC009292.2 AC009303.3 AC009309.1 AC009320.1 AC009387.1
AC009396.2 AC009403.2 AC009407.1 AC009478.1 AC009486.1 AC009487.1 AC009487.3 AC009495.1 AC009495.3 AC009505.1 AC009509.2 AC009511.2 AC009522.1 AC009542.1 AC009560.1 AC009570.1 AC009630.2 AC009630.3 AC009652.1 AC009654.1 AC009686.1 AC009716.1 AC009720.1 AC009754.1 AC009779.5
AC009803.2 AC009803.3 AC009806.1 AC009812.1 AC009831.1 AC009852.1 AC009902.3 AC009948.2 AC009950.1 AC009955.2 AC009961.1 AC009971.1 AC009974.1 AC009988.1 AC010132.1 AC010132.4 AC010139.1 AC010163.1 AC010163.2 AC010185.1 AC010196.1 AC010198.1 AC010201.1 AC010205.1 AC010207.1
AC010223.1 AC010247.2 AC010266.1 AC010271.2 AC010273.2 AC010273.3 AC010280.1 AC010300.1 AC010307.3 AC010319.3 AC010319.4 AC010319.5 AC010320.3 AC010325.2 AC010327.5 AC010328.1 AC010333.1 AC010333.3 AC010335.1 AC010336.1 AC010336.2 AC010336.3 AC010336.6 AC010387.1 AC010401.1
AC010406.1 AC010422.2 AC010424.3 AC010445.1 AC010451.2 AC010468.2 AC010485.1 AC010487.3 AC010504.1 AC010511.1 AC010525.1 AC010531.3 AC010531.7 AC010536.2 AC010536.3 AC010538.1 AC010542.2 AC010542.4 AC010542.5 AC010547.2 AC010551.2 AC010551.3 AC010618.2 AC010624.2 AC010632.1
AC010634.1 AC010654.1 AC010680.3 AC010680.5 AC010719.1 AC010729.2 AC010735.2 AC010745.2 AC010761.1 AC010761.2 AC010761.3 AC010761.4 AC010761.5 AC010761.6 AC010768.2 AC010768.4 AC010776.2 AC010776.3 AC010883.1 AC010894.3 AC010907.1 AC010907.2 AC010913.1 AC010969.1 AC010969.2
AC010973.2 AC010974.1 AC010976.1 AC010980.1 AC010982.1 AC010997.2 AC010997.3 AC010997.5 AC010998.2 AC011005.4 AC011243.1 AC011257.1 AC011287.1 AC011337.1 AC011352.1 AC011352.3 AC011363.1 AC011373.1 AC011374.1 AC011396.1 AC011445.1 AC011445.2 AC011450.1 AC011455.1 AC011456.1
AC011461.1 AC011462.2 AC011462.3 AC011466.1 AC011466.3 AC011468.1 AC011468.5 AC011471.2 AC011472.3 AC011473.1 AC011474.2 AC011474.3 AC011479.2 AC011481.1 AC011483.1 AC011484.1 AC011491.2 AC011491.3 AC011495.3 AC011498.1 AC011498.2 AC011498.3 AC011498.6 AC011500.3 AC011509.2
AC011510.1 AC011511.3 AC011518.1 AC011595.2 AC011601.1 AC011603.3 AC011611.2 AC011632.1 AC011676.1 AC011676.4 AC011726.3 AC011731.1 AC011747.2 AC011773.1 AC011815.1 AC011815.2 AC011824.1 AC011840.3 AC011840.4 AC011899.3 AC011933.2 AC011933.4 AC011939.3 AC011990.1 AC011995.1
AC011998.3 AC012038.1 AC012038.2 AC012055.1 AC012055.2 AC012065.1 AC012065.4 AC012073.1 AC012150.1 AC012170.2 AC012181.2 AC012184.1 AC012306.2 AC012307.1 AC012309.2 AC012313.7 AC012313.9 AC012317.1 AC012322.1 AC012339.1 AC012358.3 AC012360.2 AC012363.1 AC012366.1 AC012368.1
AC012370.1 AC012404.2 AC012409.1 AC012435.3 AC012442.2 AC012456.1 AC012456.2 AC012462.2 AC012464.2 AC012464.3 AC012485.1 AC012506.2 AC012506.3 AC012507.3 AC012508.1 AC012508.2 AC012513.1 AC012531.1 AC012557.1 AC012560.1 AC012574.1 AC012615.1 AC012615.2 AC012615.4 AC012615.5
AC012640.3 AC012676.1 AC012676.3 AC013248.1 AC013356.2 AC013356.3 AC013394.1 AC013401.1 AC013403.2 AC013436.1 AC013448.1 AC013451.2 AC013452.2 AC013480.1 AC013509.1 AC013549.3 AC013553.3 AC013565.3 AC013644.1 AC013652.2 AC013724.1 AC013726.1 AC013731.1 AC013762.1 AC015468.3
AC015563.2 AC015631.1 AC015660.2 AC015660.3 AC015674.1 AC015712.1 AC015712.4 AC015712.7 AC015722.2 AC015726.1 AC015726.2 AC015727.1 AC015795.1 AC015802.1 AC015802.4 AC015802.5 AC015813.1 AC015813.4 AC015819.1 AC015819.2 AC015845.2 AC015849.2 AC015849.4 AC015853.2 AC015871.4
AC015878.2 AC015908.3 AC015908.4 AC015909.3 AC015911.2 AC015912.1 AC015912.3 AC015917.2 AC015936.2 AC015967.1 AC015977.2 AC016027.1 AC016027.2 AC016027.3 AC016152.1 AC016168.1 AC016252.1 AC016257.1 AC016383.1 AC016396.1 AC016396.2 AC016405.1 AC016405.2 AC016526.2 AC016526.4
AC016556.1 AC016586.1 AC016590.3 AC016700.3 AC016722.3 AC016737.2 AC016738.1 AC016751.2 AC016773.1 AC016831.1 AC016831.5 AC016876.3 AC016877.3 AC016907.2 AC016994.1 AC017002.1 AC017048.3 AC017083.1 AC017083.2 AC017100.1 AC017104.1 AC017104.3 AC017116.1 AC018358.1 AC018359.1
AC018410.2 AC018445.1 AC018450.1 AC018511.2 AC018521.2 AC018521.3 AC018521.4 AC018521.6 AC018541.1 AC018552.2 AC018552.3 AC018553.1 AC018553.2 AC018558.1 AC018558.2 AC018607.1 AC018616.1 AC018635.2 AC018638.6 AC018645.3 AC018648.1 AC018653.1 AC018653.3 AC018680.1 AC018685.1
AC018685.2 AC018690.1 AC018693.1 AC018695.2 AC018695.4 AC018695.6 AC018730.1 AC018731.1 AC018752.1 AC018755.1 AC018761.1 AC018761.2 AC018761.3 AC018761.4 AC018766.1 AC018809.2 AC018814.1 AC018861.2 AC018866.1 AC018904.2 AC018926.2 AC019080.5 AC019103.1 AC019118.2 AC019131.1
AC019131.2 AC019133.1 AC019193.2 AC019193.3 AC019197.1 AC019209.3 AC019211.1 AC019254.1 AC019254.2 AC019257.2 AC019349.1 AC020558.1 AC020558.2 AC020612.3 AC020656.1 AC020656.2 AC020658.3 AC020658.4 AC020658.5 AC020659.2 AC020661.4 AC020743.1 AC020743.2 AC020743.3 AC020765.2
AC020891.1 AC020891.2 AC020900.1 AC020905.1 AC020908.1 AC020908.3 AC020910.5 AC020911.1 AC020913.1 AC020913.3 AC020915.1 AC020922.3 AC020922.4 AC020928.2 AC020934.2 AC020978.3 AC020978.4 AC020978.5 AC021016.2 AC021016.3 AC021035.1 AC021087.4 AC021146.12 AC021188.1 AC021242.3
AC021439.1 AC021483.2 AC021491.1 AC021534.1 AC021549.1 AC021594.1 AC021594.2 AC021678.2 AC021713.1 AC021739.2 AC021739.5 AC021785.1 AC021818.1 AC021979.2 AC022001.3 AC022007.1 AC022034.3 AC022034.4 AC022081.1 AC022087.1 AC022098.2 AC022098.4 AC022113.1 AC022144.1 AC022146.2
AC022148.1 AC022154.1 AC022167.2 AC022182.1 AC022182.2 AC022188.1 AC022196.1 AC022201.2 AC022336.2 AC022364.1 AC022382.1 AC022441.1 AC022447.2 AC022447.3 AC022447.5 AC022447.6 AC022467.1 AC022469.2 AC022509.3 AC022509.4 AC022537.1 AC022558.2 AC022596.2 AC022613.2 AC022695.3
AC022706.1 AC022726.2 AC022762.2 AC022778.1 AC022784.3 AC022784.6 AC022884.1 AC022893.1 AC022893.3 AC022903.1 AC022915.3 AC022916.1 AC022929.1 AC022929.2 AC022966.1 AC023034.1 AC023051.1 AC023078.1 AC023128.1 AC023137.1 AC023194.3 AC023300.1 AC023302.1 AC023310.4 AC023347.1
AC023389.1 AC023403.1 AC023421.2 AC023509.3 AC023510.1 AC023632.5 AC023790.2 AC023794.5 AC023794.6 AC023813.1 AC023813.3 AC023824.1 AC023825.2 AC023830.2 AC023830.3 AC023906.3 AC023983.2 AC024060.1 AC024084.1 AC024257.5 AC024267.3 AC024267.6 AC024270.3 AC024361.3 AC024451.4
AC024475.1 AC024560.1 AC024563.1 AC024575.1 AC024603.1 AC024610.2 AC024651.2 AC024884.2 AC025031.4 AC025048.1 AC025162.1 AC025162.2 AC025165.5 AC025183.3 AC025257.1 AC025259.1 AC025262.1 AC025265.3 AC025271.3 AC025271.4 AC025280.1 AC025280.2 AC025283.2 AC025284.1 AC025287.2
AC025287.3 AC025370.1 AC025437.1 AC025437.2 AC025437.3 AC025437.4 AC025437.5 AC025442.1 AC025539.1 AC025575.1 AC025575.2 AC025576.1 AC025576.2 AC025580.3 AC025752.1 AC025754.1 AC025766.1 AC025810.1 AC025857.2 AC025871.2 AC025947.1 AC026108.1 AC026124.1 AC026124.2 AC026191.1
AC026202.2 AC026202.3 AC026271.3 AC026316.2 AC026316.3 AC026320.1 AC026333.4 AC026336.3 AC026347.1 AC026355.2 AC026355.3 AC026368.1 AC026369.2 AC026401.2 AC026458.2 AC026461.3 AC026462.2 AC026469.1 AC026470.3 AC026471.1 AC026471.3 AC026471.4 AC026471.5 AC026474.1 AC026495.1
AC026523.1 AC026583.1 AC026620.1 AC026688.2 AC026691.1 AC026726.1 AC026740.1 AC026770.1 AC026785.2 AC026785.3 AC026787.1 AC026803.1 AC026803.2 AC026950.2 AC026954.3 AC026979.3 AC026992.1 AC027018.1 AC027031.1 AC027031.2 AC027045.2 AC027088.1 AC027088.2 AC027097.2 AC027237.4
AC027243.1 AC027277.1 AC027277.2 AC027279.1 AC027279.2 AC027287.2 AC027290.1 AC027307.1 AC027307.3 AC027348.1 AC027373.1 AC027449.1 AC027451.1 AC027541.1 AC027575.2 AC027601.3 AC027601.4 AC027644.3 AC027682.2 AC027682.3 AC027682.4 AC027682.5 AC027682.6 AC027763.2 AC027796.1
AC027796.5 AC027801.1 AC027801.3 AC027801.4 AC027808.2 AC032011.1 AC032019.1 AC034102.3 AC034102.6 AC034102.7 AC034187.1 AC034195.1 AC034198.2 AC034206.1 AC034213.1 AC034223.1 AC034226.1 AC034229.2 AC034229.3 AC034234.1 AC034236.3 AC034238.2 AC034238.3 AC034245.1 AC036222.1
AC037450.1 AC037459.2 AC037459.3 AC037486.1 AC040169.3 AC040170.1 AC040174.1 AC040904.1 AC040914.1 AC040934.1 AC040936.1 AC040963.1 AC040977.1 AC044802.2 AC044839.2 AC044849.1 AC044873.1 AC046158.2 AC048341.2 AC048383.1 AC051618.1 AC051619.4 AC051619.6 AC051619.7 AC051619.8
AC051649.1 AC053503.5 AC055716.3 AC055717.2 AC055736.1 AC055811.1 AC055811.3 AC058791.1 AC060234.1 AC060234.3 AC060765.1 AC060809.1 AC061961.1 AC061975.1 AC062015.1 AC063919.1 AC063923.2 AC063926.1 AC063962.1 AC063965.1 AC063976.1 AC063977.6 AC064801.1 AC064805.1 AC064807.3
AC064834.1 AC064836.2 AC064836.3 AC064853.1 AC064874.1 AC067750.1 AC067751.1 AC067817.1 AC067817.2 AC067930.1 AC067930.3 AC067960.1 AC067969.2 AC068025.1 AC068051.1 AC068112.1 AC068189.1 AC068196.1 AC068205.1 AC068205.2 AC068234.3 AC068254.1 AC068295.1 AC068385.1 AC068389.2
AC068418.1 AC068446.2 AC068473.2 AC068473.5 AC068491.3 AC068580.1 AC068594.1 AC068620.2 AC068643.1 AC068672.3 AC068675.1 AC068722.2 AC068724.1 AC068759.1 AC068789.1 AC068790.2 AC068790.3 AC068790.4 AC068790.6 AC068790.7 AC068792.1 AC068831.6 AC068898.1 AC068898.2 AC068944.1
AC068987.2 AC068993.2 AC069079.1 AC069120.1 AC069148.1 AC069185.1 AC069209.1 AC069213.1 AC069234.1 AC069280.1 AC069287.2 AC069366.2 AC069437.1 AC069503.1 AC069503.3 AC072039.2 AC072062.1 AC073046.1 AC073050.1 AC073062.1 AC073263.1 AC073263.2 AC073283.1 AC073283.2 AC073288.2
AC073314.1 AC073316.1 AC073326.1 AC073333.1 AC073342.2 AC073343.2 AC073389.1 AC073429.1 AC073429.2 AC073487.1 AC073508.3 AC073517.1 AC073530.1 AC073539.3 AC073578.2 AC073610.2 AC073641.1 AC073655.2 AC073657.1 AC073842.1 AC073842.2 AC073848.1 AC073896.4 AC073896.5 AC073957.1
AC073957.2 AC074011.1 AC074032.1 AC074044.1 AC074050.2 AC074050.3 AC074050.4 AC074099.1 AC074131.1 AC074135.1 AC074135.2 AC074138.1 AC074194.1 AC074212.1 AC074237.1 AC074286.1 AC074327.1 AC074389.3 AC076968.1 AC078789.1 AC078802.1 AC078846.1 AC078850.2 AC078852.1 AC078852.2
AC078880.1 AC078880.3 AC078880.4 AC078883.2 AC078909.1 AC078922.1 AC078929.1 AC078962.2 AC079031.1 AC079031.2 AC079070.1 AC079171.1 AC079174.1 AC079178.1 AC079203.2 AC079210.1 AC079248.1 AC079298.1 AC079305.1 AC079305.3 AC079313.2 AC079328.2 AC079336.1 AC079336.3 AC079340.1
AC079352.1 AC079385.3 AC079414.1 AC079414.3 AC079447.1 AC079598.1 AC079610.1 AC079612.2 AC079760.1 AC079766.1 AC079790.1 AC079793.1 AC079799.1 AC079801.1 AC079834.2 AC079907.1 AC079915.1 AC079949.1 AC079949.2 AC080011.1 AC080013.5 AC080013.6 AC080038.2 AC080075.1 AC080078.1
AC080129.1 AC080162.1 AC080188.1 AC082650.1 AC082651.4 AC083801.2 AC083836.1 AC083841.2 AC083841.3 AC083843.2 AC083862.2 AC083864.1 AC083880.1 AC084018.1 AC084018.2 AC084024.3 AC084030.1 AC084036.1 AC084082.1 AC084116.1 AC084125.1 AC084125.3 AC084125.4 AC084211.1 AC084262.1
AC084291.1 AC084346.1 AC084357.2 AC084398.2 AC084706.1 AC084757.2 AC084781.1 AC084809.1 AC084819.1 AC084824.3 AC084855.1 AC084864.1 AC084866.2 AC084871.1 AC084876.1 AC084879.2 AC087045.2 AC087164.1 AC087190.1 AC087190.2 AC087190.3 AC087222.1 AC087235.2 AC087239.1 AC087241.4
AC087257.1 AC087260.1 AC087273.1 AC087276.2 AC087280.2 AC087286.1 AC087286.4 AC087289.1 AC087289.2 AC087289.4 AC087289.5 AC087292.1 AC087311.2 AC087318.1 AC087388.1 AC087392.5 AC087393.2 AC087399.1 AC087439.2 AC087481.3 AC087500.2 AC087518.1 AC087521.1 AC087521.3 AC087588.2
AC087623.1 AC087623.2 AC087623.3 AC087664.1 AC087672.1 AC087721.1 AC087741.1 AC087741.2 AC087742.1 AC087749.2 AC087752.3 AC087752.4 AC087855.1 AC087863.2 AC087893.2 AC087897.2 AC089999.1 AC089999.2 AC090023.2 AC090049.1 AC090099.1 AC090115.1 AC090164.2 AC090193.1 AC090206.1
AC090229.1 AC090241.3 AC090260.1 AC090340.1 AC090360.1 AC090409.1 AC090409.2 AC090415.2 AC090502.2 AC090503.1 AC090503.2 AC090506.1 AC090510.2 AC090517.2 AC090527.3 AC090539.1 AC090559.2 AC090572.3 AC090587.2 AC090589.2 AC090607.5 AC090617.1 AC090617.2 AC090617.3 AC090630.1
AC090692.1 AC090696.1 AC090753.1 AC090772.1 AC090791.1 AC090826.2 AC090844.2 AC090907.1 AC090912.1 AC090912.3 AC090922.1 AC090948.2 AC090952.2 AC090983.1 AC090987.1 AC091027.2 AC091044.1 AC091045.1 AC091053.1 AC091062.1 AC091078.2 AC091096.1 AC091132.2 AC091133.1 AC091133.3
AC091153.2 AC091153.4 AC091163.1 AC091167.5 AC091173.1 AC091179.1 AC091180.3 AC091180.5 AC091182.2 AC091212.1 AC091231.1 AC091271.1 AC091493.1 AC091544.4 AC091544.5 AC091544.7 AC091563.1 AC091564.2 AC091564.5 AC091564.6 AC091588.1 AC091588.2 AC091614.1 AC091685.1 AC091729.2
AC091730.1 AC091736.1 AC091820.2 AC091849.2 AC091860.2 AC091891.1 AC091917.2 AC091946.1 AC091951.2 AC091965.1 AC091979.1 AC091979.2 AC092067.1 AC092068.1 AC092068.2 AC092069.1 AC092071.1 AC092112.1 AC092117.1 AC092118.2 AC092119.2 AC092119.3 AC092120.1 AC092127.1 AC092134.1
AC092138.1 AC092139.1 AC092140.1 AC092140.2 AC092142.2 AC092143.2 AC092168.1 AC092171.4 AC092265.1 AC092279.1 AC092295.1 AC092296.4 AC092332.1 AC092336.1 AC092422.1 AC092431.1 AC092435.1 AC092435.3 AC092436.3 AC092447.4 AC092468.1 AC092484.1 AC092535.4 AC092542.1 AC092546.1
AC092567.1 AC092574.2 AC092598.1 AC092611.2 AC092611.3 AC092634.4 AC092667.1 AC092675.1 AC092675.2 AC092687.1 AC092687.2 AC092687.3 AC092720.1 AC092725.1 AC092746.1 AC092747.1 AC092755.1 AC092756.1 AC092794.2 AC092800.1 AC092802.2 AC092802.3 AC092807.1 AC092807.2 AC092807.3
AC092810.3 AC092811.1 AC092813.1 AC092813.2 AC092818.1 AC092839.2 AC092848.1 AC092920.1 AC092925.1 AC092941.2 AC092944.1 AC092966.1 AC093010.2 AC093072.1 AC093074.1 AC093152.1 AC093157.2 AC093158.1 AC093249.2 AC093281.1 AC093281.2 AC093334.1 AC093382.1 AC093424.1 AC093459.1
AC093484.2 AC093484.4 AC093496.1 AC093503.1 AC093503.2 AC093512.1 AC093520.1 AC093534.2 AC093591.2 AC093599.1 AC093620.1 AC093627.3 AC093627.7 AC093677.2 AC093702.1 AC093732.2 AC093734.1 AC093752.2 AC093766.1 AC093799.1 AC093802.2 AC093821.1 AC093864.1 AC093865.1 AC093871.1
AC093904.1 AC093904.4 AC093911.1 AC093915.1 AC094104.1 AC094105.1 AC095057.2 AC096536.2 AC096540.1 AC096543.2 AC096558.2 AC096559.1 AC096564.2 AC096577.1 AC096642.1 AC096649.1 AC096669.1 AC096677.2 AC096711.2 AC096736.1 AC096773.1 AC096920.1 AC096921.2 AC097065.2 AC097103.1
AC097358.2 AC097359.3 AC097372.1 AC097381.3 AC097451.1 AC097478.2 AC097478.3 AC097532.2 AC097634.2 AC097639.1 AC097641.2 AC097713.1 AC097716.1 AC097724.1 AC098484.2 AC098614.1 AC098649.1 AC098828.2 AC098850.2 AC098859.2 AC098868.1 AC098934.4 AC099063.1 AC099066.1 AC099313.1
AC099314.1 AC099329.1 AC099343.2 AC099344.2 AC099508.1 AC099509.2 AC099518.6 AC099521.1 AC099524.1 AC099541.1 AC099550.1 AC099552.3 AC099567.1 AC099681.2 AC099681.3 AC099684.3 AC099753.1 AC099786.3 AC099788.1 AC099811.1 AC099811.5 AC100775.1 AC100778.1 AC100778.2 AC100778.3
AC100781.1 AC100786.2 AC100788.1 AC100791.1 AC100791.2 AC100791.3 AC100793.2 AC100793.4 AC100797.1 AC100801.1 AC100803.3 AC100810.3 AC100827.4 AC100830.2 AC100835.1 AC100848.1 AC100861.2 AC100863.1 AC100871.2 AC100872.2 AC102941.1 AC102945.1 AC102953.2 AC103563.2 AC103564.1
AC103591.3 AC103681.2 AC103691.1 AC103691.2 AC103702.1 AC103719.1 AC103724.3 AC103726.2 AC103739.1 AC103739.2 AC103740.2 AC103808.1 AC103808.2 AC103808.3 AC103809.1 AC103810.5 AC103843.1 AC103855.3 AC103858.1 AC103858.2 AC103876.1 AC103925.1 AC103952.1 AC103993.1 AC104002.2
AC104002.3 AC104036.1 AC104051.1 AC104063.1 AC104083.1 AC104116.1 AC104117.3 AC104123.1 AC104129.1 AC104151.1 AC104187.1 AC104237.1 AC104237.2 AC104260.1 AC104316.2 AC104365.3 AC104389.2 AC104389.5 AC104417.2 AC104457.2 AC104458.1 AC104461.1 AC104463.1 AC104472.1 AC104506.1
AC104521.1 AC104532.2 AC104534.1 AC104564.2 AC104564.3 AC104564.4 AC104640.1 AC104653.2 AC104662.2 AC104664.1 AC104667.1 AC104695.4 AC104758.2 AC104758.4 AC104758.5 AC104777.1 AC104777.2 AC104793.1 AC104794.2 AC104794.3 AC104794.5 AC104823.1 AC104984.2 AC104984.3 AC104985.1
AC104985.2 AC105020.1 AC105020.2 AC105020.5 AC105020.6 AC105094.2 AC105105.1 AC105105.2 AC105105.3 AC105105.4 AC105137.2 AC105150.1 AC105180.1 AC105206.1 AC105219.2 AC105265.4 AC105271.1 AC105275.1 AC105275.2 AC105345.1 AC105389.1 AC105393.1 AC105398.1 AC105429.1 AC105914.2
AC105935.1 AC105935.2 AC106028.2 AC106028.4 AC106028.5 AC106037.3 AC106052.1 AC106730.1 AC106732.1 AC106738.1 AC106739.1 AC106745.1 AC106782.5 AC106785.2 AC106789.1 AC106791.2 AC106795.2 AC106795.3 AC106799.1 AC106820.3 AC106820.4 AC106864.1 AC106871.1 AC106873.1 AC106874.1
AC106875.2 AC106886.3 AC106900.1 AC107021.1 AC107072.1 AC107074.1 AC107241.1 AC107294.1 AC107373.2 AC107884.2 AC107892.1 AC107905.1 AC107958.3 AC107976.1 AC107980.1 AC107982.2 AC107993.1 AC108002.1 AC108025.1 AC108058.1 AC108063.1 AC108097.1 AC108099.1 AC108134.2 AC108134.3
AC108136.1 AC108142.1 AC108206.1 AC108449.1 AC108463.2 AC108472.1 AC108488.1 AC108488.2 AC108515.1 AC108673.3 AC108676.1 AC108681.1 AC108693.2 AC108704.1 AC108727.2 AC108751.4 AC108752.1 AC108865.1 AC108868.2 AC109309.1 AC109322.1 AC109460.1 AC109462.3 AC109479.3 AC109492.1
AC109495.1 AC109597.2 AC109809.1 AC109992.2 AC110023.1 AC110058.1 AC110285.2 AC110285.4 AC110285.5 AC110285.6 AC110288.1 AC110716.1 AC110751.1 AC110769.1 AC110769.2 AC110792.3 AC110921.1 AC111149.2 AC111170.1 AC111182.1 AC111194.1 AC112176.1 AC112211.1 AC112219.1 AC112219.2
AC112220.2 AC112236.2 AC112242.1 AC112484.1 AC112484.3 AC112491.1 AC112493.1 AC112503.1 AC112503.2 AC112693.1 AC112693.3 AC112721.2 AC112907.1 AC112907.3 AC113133.1 AC113143.1 AC113189.1 AC113189.3 AC113192.1 AC113194.1 AC113361.1 AC113391.1 AC113391.2 AC113398.2 AC113615.1
AC114271.1 AC114321.1 AC114341.1 AC114488.3 AC114489.1 AC114501.3 AC114730.1 AC114760.2 AC114781.2 AC114803.1 AC114810.1 AC114877.1 AC114956.1 AC114956.3 AC115099.1 AC115102.1 AC115618.1 AC115619.1 AC116003.3 AC116021.1 AC116025.2 AC116036.2 AC116158.2 AC116348.1 AC116348.3
AC116351.2 AC116366.1 AC116609.2 AC116903.1 AC117373.1 AC117383.1 AC117386.2 AC117394.2 AC117462.1 AC117465.1 AC117473.1 AC117498.1 AC118344.1 AC118553.1 AC118658.1 AC118754.2 AC118755.2 AC119396.1 AC119403.1 AC119427.1 AC119677.1 AC120024.1 AC120114.2 AC120498.10 AC120498.2
AC120498.6 AC120498.8 AC120498.9 AC121154.1 AC121247.1 AC121320.1 AC121338.1 AC121338.2 AC121757.1 AC121761.2 AC121764.1 AC122134.1 AC122138.1 AC122688.2 AC122694.1 AC122710.1 AC122719.2 AC123595.1 AC123595.2 AC123768.2 AC123786.1 AC123905.1 AC123912.1 AC123912.2 AC124066.1
AC124067.1 AC124067.2 AC124067.4 AC124276.1 AC124283.1 AC124283.3 AC124290.2 AC124301.1 AC124312.3 AC124312.5 AC124319.2 AC124784.1 AC124798.1 AC124861.1 AC124944.1 AC125257.1 AC125421.1 AC125421.2 AC125494.1 AC125603.1 AC125603.3 AC125611.3 AC125613.1 AC126118.1 AC126175.2
AC126177.3 AC126323.3 AC126696.1 AC126763.1 AC126768.1 AC126768.2 AC126773.3 AC126773.6 AC127002.2 AC127024.2 AC127024.3 AC127024.5 AC127029.2 AC127459.1 AC127496.2 AC127496.3 AC127496.4 AC127496.5 AC127496.6 AC127521.1 AC127522.1 AC127537.1 AC128687.2 AC128707.1 AC128709.1
AC128709.3 AC129492.2 AC129510.1 AC129510.2 AC129915.3 AC130324.1 AC130343.2 AC130371.1 AC130371.2 AC130404.1 AC130710.1 AC131159.1 AC131210.1 AC131212.1 AC131235.3 AC131254.2 AC131274.1 AC131274.4 AC131391.1 AC131934.1 AC131956.2 AC131971.1 AC132216.1 AC132217.1 AC132807.1
AC132825.2 AC132872.1 AC132872.2 AC132872.3 AC132938.1 AC132938.2 AC133065.1 AC133528.1 AC133539.1 AC133550.2 AC133550.3 AC133552.5 AC133634.1 AC133919.1 AC133919.2 AC133961.1 AC134043.2 AC134312.1 AC134312.2 AC134312.3 AC134312.4 AC134312.6 AC134349.1 AC134407.1 AC134682.1

Factor: MYC (MYC proto-oncogene, bHLH transcription factor)
